# regulation of cell adhesion (GO:0030155)

Organism: Drosophila melanogaster
Source: FlyEnrichr library GO Biological Process GeneRIF Predicted zscore
Set type: genes predicted for the term from their co-expression with genes already linked to it

Genes (15):
- Akap200 (A kinase anchor protein 200)
- aop (anterior open)
- Dg (Dystroglycan)
- disp (dispatched)
- Ge-1 (Ge-1)
- kug (kugelei)
- Lam (Lamin)
- pod1 (pod1 coronin)
- robo1 (roundabout 1)
- sd (scalloped)
- Src42A (Src oncogene at 42A)
- tara (taranis)
- tsh (teashirt)
- Vang (Van Gogh)
- Wnt5 (Wnt oncogene analog 5)
